Gene set: intracellular membrane-bounded organelle (part 3 of 3)
Species: Homo sapiens
Database: Harmonizome dataset GO Cellular Component Annotations 2015
Description: Organized structure of distinctive morphology and function, bounded by a single or double lipid bilayer membrane and occurring within the cell. Includes the nucleus, mitochondria, plastids, vacuoles, and vesicles. Excludes the plasma membrane. (Gene Ontology, GO_0043231)
Link: http://amigo.geneontology.org/amigo/term/GO:0043231
Set type: cellular component

Genes, continued:
TMEM70, ANXA10, TRIM9, UBE2K, ZBTB1, FOXJ3, IGHMBP2, NOP16, CCL2, TCP1, MSC, H2BC3, ZW10, URGCP, EPN1, DDX53, RFTN1, ZBTB38, TMC6, RBBP5, ZNF222, TCF12, TNF, PPL, KIF23,
MRFAP1, DIP2C, C1D, RBM38, IRF6, MZF1, ZFP3, FIBP, IRX2, MLYCD, RHBDD2, ALX1, DENND1B, ZBTB7B, BLOC1S3, DNPEP, ACP6, ZNF823, PACSIN2, FOXL2, SIRT4, FCRLB, CAV3, BNC2, CLASP1,
SDHC, EI24, DOC2A, MRPL40, TPR, MRPS14, ADAM10, MINDY1, ODAD2, IRX5, GIMAP5, RIDA, COMMD3, SULT2B1, NDRG4, NR5A2, CSNK1G3, NCS1, GLUD1, CSTF2, SGPP2, ZNF683, IL4I1, NFYA, TMEM106B,
FNDC8, AGTPBP1, TBC1D5, ZNF729, CDYL2, SFTPC, VAPB, HOXB5, MCM4, ORC1, DYM, ERCC5, RFC2, MRPL18, DRAM2, EYA3, PREPL, ZNF735, ZNF93, LETM1, ZNF280C, NUCKS1, MLF2, CAMK2D, UBR5,
TENT4A, ZNF212, ARB2A, PRKAG1, NBR1, ZNF707, KLHL7, DACH1, POLR1F, ZNF22, RASSF1, FOXD2, RAD23B, UBXN2B, DNM1L, HSDL1, NOA1, ITGAV, MMACHC, ASPM, POLR1A, IQUB, DDAH1, ZNF366, NHERF1,
SOD1, IFNGR2, WASL, BIRC2, RAB2A, XPA, GATA4, RAE1, PGAP2, ZNF616, XPC, COX14, SPACA7, LGI3, PCGF2, CCDC110, COMMD10, GLYATL1, RPF2, ATP5F1D, CFAP36, SLC66A1, SYTL4, ZNF425, AK3,
CRTC1, HEATR1, TRMT5, PARP15, LIG4, SYNGR3, LAPTM5, C16orf78, DDX23, NDUFAF3, ATP6V0A1, SMAD7, RCN1, TRPC7, RAB11FIP3, SOX21, TNP1, TACSTD2, WEE1, CROT, NOX1, ZBTB12, SESN2, PEBP4, CDC50A,
BUD13, SNAPC3, PRMT7, UBE2V2, YIPF2, DIAPH3, MYCL, SLC25A13, ITGB1BP1, IP6K1, APPBP2, NFE2L2, TEX261, PRC1, TASOR2, ATP5PO, NRG1, HFE, TSTD1, ZXDB, OSGEP, DDX41, SEC14L2, MAFA, SPG21,
PMS2, CHCHD1, NOP58, CD207, ATP6V1A, CPTP, MTERF1, GABARAPL1, ZNF844, PDF, CDC34, ARSB, IWS1, MYCBP, UFL1, TRIM8, PRKCG, EXTL3, MAN2B1, RBM22, GCK, ANGPT2, HACL1, ZNF322, KAT5,
DTD1, GPN1, SHOC2, SIN3A, NCDN, SLC30A1, NIBAN2, YWHAB, FDFT1, EIF4ENIF1, FGFR1, CYLC2, ZFP28, SP2, DNMT3B, WASF2, ITGB3BP, NCF1, DENND4A, LIPT1, TRAPPC6B, ZNF211, ZNF696, PSMB11, TMEM35A,
TRPM4, RUNX1, TEPSIN, TRAPPC3, POLR2J, POLA1, ACTR8, HSPA5, AP3S1, VARS2, MAMSTR, PHF13, S100B, RNF6, HPF1, MARCHF4, AKIRIN2, HHEX, SOCS1, CD63, TTC1, LYN, HMGCS2, NCOA5, ANKRD7,
PRPF8, SYVN1, STX3, CRYL1, REEP6, HDAC10, ADA, LIN28B, GNAI1, TFAP4, RWDD3, MAPK8, DNAJC30, BACE1, CDK2AP1, DAZAP2, LUZP4, MBD4, DZIP1, DOCK1, XRCC6, SIAE, MEF2C, MRPS18B, PNCK,
PRDM5, CGGBP1, AGBL5, EFNB1, FRS2, THEMIS, IGF1R, RAB13, BBOX1, SERTAD3, DHX16, RRP15, AQP9, GPC4, PHF12, ZNF462, UNCX, MAPK8IP3, MILR1, ERO1B, FABP9, SDR39U1, COA4, RPS27, CC2D1B,
ZNF483, TST, LPIN3, NAA15, LPCAT4, NDUFB4, ABCB6, STAU1, ASB9, CPA3, TRPV2, DCAF6, SLC35C1, ZNF557, ZNF382, NOL7, NDUFV3, PSMC6, CASP4, NPAT, CPEB3, TRIM31, UBAC1, EXOSC7, KANK1,
HMGN5, RCC1, SMAD3, FOLR1, TRNAU1AP, MBTPS1, MTFMT, CCDC22, DDX21, ZIC3, ALDH3A2, DTHD1, PSMA4, REPIN1, NFIB, CRX, LDB1, FOXA3, NEDD4L, IQCN, CTU2, ACSL1, DYRK2, SYNGR1, ZNF8,
TBX5, TAF13, ALPK3, TACO1, PGK2, EHHADH, DPAGT1, CBX2, ZP3, TAF6, GLRX, ERCC6, MAPK7, HYAL1, PLK3, KCNJ2, ALDH1B1, ANAPC7, FANCA, DDX20, IDUA, HNF1B, PANX1, MEX3C, KRT5,
WDR4, TOB1, VMA21, EIF3K, CHMP2B, DAZ2, HOPX, MEX3D, MED7, DNAJA3, ACE, SERPINA5, FBXW11, SNCAIP, DST, PDZD7, RBBP4, AEBP1, UGT1A7, TGFB2, ACOT9, CTSE, PRSS37, SNRK, PLAG1,
KHDRBS2, SLC22A4, CIMAP3, IFI6, COPS8, ARMC7, STK11IP, FLT3, NIPSNAP3A, AMDHD2, ZNF426, NFKBIE, APOD, EIF2S3, BAG6, ZNF626, ZNF417, NFIX, MAGOH, PRPF18, LCOR, ZNF239, CYP3A4, METTL3, LMAN1,
PXT1, KIFAP3, DDX11, YIPF4, TLCD3B, POFUT2, ZNF665, RAB19, ZNF385B, SPZ1, LARS1, CDK9, SKI, LANCL2, RPL37A, HNRNPH1, MSRB3, ATP6V0A2, LY6K, ESS2, UBE3B, TNIP1, DLG1, DCPS, PLEKHA8,
NDUFA13, MAPKAPK3, SUCLG2, MICOS13, ZNF675, TPD52, RAD54B, PPP2CA, FOXO4, USP15, HLA-DRA, CDKL3, DPY19L2, UGT2B4, PHF7, ANXA11, TFAP2E, MTARC2, BAG5, GAR1, LYL1, LYAR, AP5M1, VAPA, SLC30A3,
SAPCD2, PHETA2, GOLIM4, CD40, HSD17B10, CRY1, BATF3, TOMM20, COX6B1, SSU72, HLA-DOB, POU3F3, PBX2, PLEKHO1, AMER1, CMPK1, SRPK2, TYRO3, PET117, MLLT3, PCGF3, CARMIL1, MCCD1, AGXT2, RECQL,
SRSF5, TRIP12, UXS1, TUBB2A, CPSF6, SUN1, RPL7, ZNF532, PDCD4, MBNL2, SDHD, GMEB1, GNA13, AP3B1, ABCB9, NEUROD6, ZSWIM1, MDFIC, UFD1, DGKZ, BEND5, ZIK1, SREBF2, NAB2, BCL3,
PLAGL2, MARCHF9, RBM20, AQP8, ZNF493, CERS2, KDM5B, BRIX1, PRKG1, KLF7, PLEKHF2, FYRD1, NFE4, RARB, MEN1, MAL, DHRS4, CC2D1A, NOP14, CSTA, ZNF99, COA1, MX2, SNX3, SS18,
ATAD2B, FAM162A, NCOA4, TYSND1, AMOT, COX7A1, SMO, ATRX, ZNF121, CHCHD3, GSTM2, CDC5L, NT5C3A, FGF2, DERL1, DDIAS, ADAP1, RACK1, TYMS, CUX2, MICOS10, VPREB3, ZNF268, SMC2, STOM,
ZKSCAN3, SYS1, BST2, SRP14, GNL2, PSMC1, TRAPPC2, HTR2A, EAPP, ZNRF1, PCNA, VENTX, AFG2A, ZNF560, PPP1R13B, YAP1, ZNF141, RBPJL, CPLX2, NAA11, MOB2, NDUFB8, ACER1, STXBP1, RAB36,
LMO1, FOXR1, ZNF711, HORMAD2, SBDS, MAEA, NELFE, CIMIP2A, STEAP2, NDUFA1, TFAP2A, PTP4A3, RAB40AL, CYP11B1, OGG1, STARD4, SERPINH1, GTF2B, LHX6, NAPSA, MED24, HOMEZ, PRKD1, EDF1, AKNA,
ZNF467, PARP1, MICALL2, ABCG2, RNF40, ZNF319, YBX2, HERC3, PEX5, LAT2, ECI2, RPL23A, ZNF101, RNASEH2B, VAX1, CD36, ZNF136, PTTG1, VAMP5, SHARPIN, ERCC4, FTCD, MPP7, GLI4, SIM1,
SEZ6, ONECUT1, TSSK1B, ZNF772, SYCP3, H2AJ, TCEAL7, MRPS2, ZNF398, ACAT1, EPDR1, MMP3, SOX4, RING1, ACSF2, DDIT3, TRAPPC12, TXK, TAF5L, DAB2, HYPK, ZNF16, SP110, ATL3, COMMD6,
CA5B, PTPMT1, PTMS, DDX59, BCL2L12, PLIN5, CEP290, VPS35L, AP2M1, COL26A1, SMYD2, SPATA2, ARGLU1, CBLIF, RANBP3, NDUFS2, JUND, TPP2, DECR2, URAD, TOMM5, DIMT1, USP17L20, MYH9, IGF2R,
PDK1, ALDH1L1, CEBPG, EED, ALDH9A1, NTAN1, FOSL1, RAB31, POLL, FBXO25, ZNF692, PITX3, CENPT, ZNF367, NDRG2, MAP6D1, ETV7, HOXD12, RETREG1, CACNB1, GDI1, CREBZF, ZBTB43, FOXK1, PHYKPL,
ACADVL, PRNP, PSMC2, LLGL2, PDGFRB, MRPL37, ZHX1, MAT2B, ANAPC4, ZNF766, SARDH, NUP214, JAKMIP2, PHACTR1, LIMK2, ONECUT3, HAO2, ZNF713, ZSWIM9, FOXE1, BOLA1, ZNF670, MT2A, CENPV, FHL2,
CCN3, AKIRIN1, MARCHF1, CHGB, PLA2G6, PARP16, FSTL3, POLE4, TRERF1, ZNF304, SPANXB1, CHIT1, ITGB3, RAMP2, JAGN1, ZNF248, JUP, UGT1A4, SERF2, IRAK2, PURG, JAKMIP3, CENPH, HIPK2, SDF4,
ZNF551, SFXN4, ZCCHC17, STK17A, MRPL46, LMO7, MED17, SLC25A12, MVD, PTOV1, PCLAF, SGIP1, KLK1, CYLC1, KIF18B, SGMS1, ACO1, MMGT1, BLM, RNF103, SCAMP2, TACC2, DAZ4, SERP1, DMRTC2,
TSPOAP1, AMIGO2, STX19, BAD, ZNF684, ALG9, TOM1L1, VGLL4, CTSZ, MTCP1, CAMKMT, UTP18, PDCD6, HNF1A, TMEM53, UBA3, DUS2, MTA3, ZNF845, BEX2, H3-4, DLST, UBXN1, BRCA2, ZNF384,
NUMB, CNOT3, RGS10, IRS1, HEBP2, TSNAX, ABCC6, POFUT1, SCRT1, RANBP10, NTRK1, CFTR, U2SURP, CHEK2, HIVEP3, POU3F4, TATDN1, SUPT4H1, LRRFIP1, H2AC1, P3H1, ACACA, NUFIP1, PRDM12, YY1AP1,
ACAA1, CTNNA1, SYPL2, BLOC1S6, ZNF554, SRP72, ATOH8, ATR, TP63, ESX1, LGALS3, ISOC1, MSLN, BNIP3L, CNP, MAP2K2, YIPF3, SACK1G, ZNF879, CDC7, TXNDC2, ATP5MG, TBXT, CCDC85B, RNF11,
UHRF1, MYO1C, CPE, USP14, KYNU, FUT4, MAN1B1, GRIA2, RSPH4A, RUVBL1, PEX3, LIPT2, RPIA, ZNF202, ARL1, TOR1B, BCS1L, SMC3, DPM1, EXT2, NAXE, RAPGEF5, SUPT5H, AGMAT, PLIN2,
SMCP, UBAC2, PTTG2, CLDN14, ZNF677, CDKN2D, RUBCN, PPARD, PSME3IP1, DPP7, FUT9, FBXO11, ARFRP1, E2F1, MPHOSPH6, HIP1, ABCA3, SGPL1, ZNF605, INTS5, NCK2, HASPIN, RPS6KC1, NDRG1, SYNDIG1L,
OLFM3, DPP4, KIT, S100A1, CNOT6, ZNF233, MAMDC2, NEIL3, ZNF324, HDAC3, SMURF2, GLRX5, MAP3K20, POLD4, OIP5, ARRDC3, PICALM, ANKRD37, TMEM126A, NXNL1, DGCR8, ATF7IP, OGDHL, IQSEC3, TMEM50A,
GALC, KLF12, VRK1, GTF2I, EXOC3L1, STK38, ZNF618, TJP1, UVRAG, OMP, LPAR1, RALB, HINT3, MPP4, ZNF337, VPS26A, GPS1, TDP1, EXD2, NBEAL2, ZNF77, AP1G2, PLA2G1B, GLIS2, RAB11FIP2,
PTPN13, CDKN1C, PECR, SRF, SPESP1, ARSD, DCLRE1A, RAD51, CAPRIN2, MEIOB, PTK2B, CMC2, ARX, SUGT1, USP17L17, GBF1, RHOBTB3, SRPX, OVOL3, G0S2, QTRT2, DMP1, SPIN2A, SLC26A11, SBF1,
LTF, TARDBP, ZNF91, SPACA4, ZC3H8, RALA, SENP3, GCDH, ZBTB39, PRDM2, ZNF784, RTN3, SPACA9, HMGA2, SETBP1, VDAC3, ZNF654, FOXN2, MAPK12, BACE2, MLXIPL, ZC3H7B, ECPAS, PER1, AP3B2,
RFXAP, TBPL2, UBLCP1, TSG101, SCAP, APPL2, HIC2, LSM10, PPWD1, NDUFC1, DNMT3A, FOXP2, SORBS1, SLMAP, PON1, ZBTB45, NRM, NEMF, MAP3K7, CCNA2, ZNF536, CITED2, VGLL1, CHID1, HES3,
TRNP1, BSG, UBE2Q1, ANKRD34B, CSNK1G2, LMTK1, SLC2A1, HAT1, TFPI, FGF7, DR1, P3H2, SNX32, ITPR3, FLG2, FNDC5, MAB21L1, CNOT7, ATP5F1B, CD79B, H2AC7, LIAS, CXCR4, ZBED6, ZNF69,
ZFY, CEP131, SLC25A5, GOLGB1, PPM1E, DHX15, CRY2, HEXD, ZSCAN22, OPTN, PLA2G4A, MRPS28, POLR3C, ELOVL1, NDUFAF2, PGS1, CLN3, EMX1, SPATA16, TGM4, CYP4F2, AMFR, RALY, FLG, MYO1E,
ISCA1, FYB1, DLD, CENPU, SEC23B, EXOC2, PROP1, CRYM, HOXA4, CHP2, RFX4, SASH3, ZNF26, RAB7B, ABCD1, PDIA3, MECR, NDUFA3, RNPS1, PI4K2A, FECH, TBC1D25, PIGH, AMPH, DYNLT4,
PSME3, DGKH, TIMP3, SPATA18, SERGEF, TAF3, KDM7A, MCIDAS, TEAD2, ALKBH6, SLC10A2, ABCA13, APOA1, CITED4, LSM1, MEX3A, MYPOP, C15orf62, SSX3, QDPR, USP17L1, USP30, TIAL1, PTPN14, CCS,
DDX39A, SOX18, OCLN, DCAKD, FGF4, SSBP4, LMAN2, S100A9, RIT2, RAB34, RNF34, TRH, GCNA, PSMD7, RSF1, ARID4A, VPS37A, SELENOK, CHMP4A, RAB4B, HACE1, P4HA2, DUSP4, GMPPB, PIWIL4,
RSBN1L, PTPRE, CYP2F1, DYSF, ZNF469, TIMMDC1, PPP4R3A, SLC26A7, MTCH2, NOCT, SLC25A10, ZNF226, RILP, GNAZ, KAT2B, PIN1, GOLGA8N, RPTOR, MRPL41, NME6, TRIP4, FGD6, ADRB3, NUDT8, ZFHX3,
LACRT, DBI, AHR, PIP4K2A, P2RX3, ZNF485, CTU1, UQCRC1, IP6K3, H2BC13, OVOL1, ZNF275, OTX1, MAK, TMEM190, SRA1, YBX1, GOLGA8M, PRMT6, ZNF215, STK4, AKAP11, PDE4D, MRPL23, VPS26C,
KATNAL2, KCNK9, TDRD6, TCIRG1, LGALS14, RALGDS, UPRT, FOXJ2, PDZD2, PAPOLG, ZNF184, HINT1, RABGEF1, KLF9, CBX7, CIZ1, ASS1, NDUFB11, IL33, CLP1, ATOH7, ARFGEF3, SEMG2, NAP1L3, DHX8,
ZNF528, ATP6V1E2, SECISBP2, NOSIP, FBXO43, COMMD7, TUBB4B, PLPBP, KANSL1, ATP5MF, ZNF408, AGL, STEAP4, BYSL, AKAP7, NPAS1, KDM3A, MRM3, ISX, MSRA, TRIM32, PFKP, CASP8AP2, TCL1A, COXFA4,
ACAD10, BACH1, ZHX3, SRCAP, OLIG1, MKX, POLD3, ZZZ3, AMBP, CACNA1A, BABAM2, TAF1B, TRA2B, SESN1, CELF2, ATP9A, DDIT4, CASZ1, AOC3, F5, HSPE1, KAZN, TMEM247, ZFYVE27, FANCD2,
RBM11, ARRB1, CCDC51, OVGP1, NDUFS1, SLAMF1, ZNF132, TSPY2, PDCD2, MYOG, PHF1, EXO5, NLGN3, CAPN8, NR1D1, MANEA, AGFG1, ARL4A, SLC7A11, PRPF3, ZNF471, OXLD1, ZNF518A, PINX1, YIPF1,
PSMC5, SLN, HDGFL3, SPAG5, SLC25A1, ALOX5AP, MED14, CSTF2T, TERF1, IRF2BP2, BAG1, TDP2, NFKBIZ, AP4M1, TLK1, VMP1, MTRF1, RASD1, PAK3, ABHD6, HSP90AA1, BOK, PRDX4, AQP1, ZFP36L2,
DENND5A, RNF152, RAB25, GADD45GIP1, TCF7L1, ACSL6, MEF2A, TRIM37, GGA2, RBFA, CREB1, TDG, LONP1, TP53INP2, ZNF85, MRGBP, PSMD10, NFE2L3, AFMID, KDM4A, FST, SMC4, CHCHD2, CITED1, ATG9A,
SYCE3, ADAM15, PSMA5, MOB1B, ETV3, UACA, WDR44, SYT4, ARG1, OLIG2, TMTC2, TPBG, FGF3, UNG, DICER1, PHLPP2, INSR, IQSEC2, CTSC, PRSS56, EXOSC2, BECN1, DUSP1, NABP2, ZNF827,
MT1B, PDLIM2, ABCB7, PPID, MAIP1, ADCK1, CHPT1, ZDHHC15, CBLN3, HOGA1, RNF14, WWP2, OTP, MANF, PTGIS, KRT16, ZNF778, CDKN2B, TLE3, ZNF727, ERBB4, TIMM23, STT3B, XPNPEP3, TGFBI,
USP5, ZFP91, ANAPC5, MTERF3, ZBTB37, ZNF20, NVL, MRM1, ZNF30, NOC4L, KLK5, TCF7L2, ZNF488, MRE11, SMYD1, DACT2, ZNF550, PLN, ABL1, NTSR1, ZNF311, USP17L2, PLD1, POLG, GSX2,
GSAP, AUH, EPM2AIP1, REV3L, MLF1, MPHOSPH9, SP8, IRAK3, FOXQ1, ZNF264, NFE2L1, SPDEF, STRBP, ZNF862, RAB35, GEMIN8, GOLGA4, LAMTOR5, XPR1, ZNF549, ZNF418, DNM3, ZNF621, HOXB3, PPP1R10,
TKT, CDYL, NECAB1, POLDIP3, ZNF83, TRMT10C, PNKD, MYRF, TLE1, H2AX, CNOT12, SMARCA1, POU6F1, HOXD1, RPL3, ZNF671, MPLKIP, MEIG1, DNAJC3, NOB1, ATG16L1, DAZ3, VPS26B, CUL7, BRD1,
HMGCLL1, LEF1, HDAC5, PKP2, MYH2, TTF1, TSC1, EGFR, ZNF461, PRXL2A, CSNK2A2, USP36, NSUN5, MTM1, KIFC1, RAD18, HPSE, HYAL2, CYP19A1, PTCD2, MCM10, MYNN, ARFGAP3, AQP2, SLC35B3,
SCML4, BABAM1, TRMT61B, SLC16A1, PRDM10, MCM5, FOXE3, MED12, MCMBP, MMS19, PACS1, IRX6, HPS4, ALKBH1, CSRNP1, ZSCAN16, NAXD, FDX1, LRRC10, SCAF11, ZBTB8A, MED27, FOXK2, TUBG1, PIGT,
SPATA24, HDAC7, BCCIP, NIPSNAP1, VTI1B, ZNF160, CCDC86, ELOVL2, C2orf42, VPS25, NRSN2, TAF15, INO80B, KRT9, NANOGNB, AIFM1, ZFPM1, SLF1, BEX1, ZNF541, CIB1, AGO1, ZNF658, UHRF2, FEZF2,
STRADB, TRIM47, ZDHHC18, ING1, EQTN, DNAJB11, HIVEP1, BRAF, FOXG1, RPS3, MSMO1, CD86, L3MBTL4, STPG1, APH1A, LHX9, HSPD1, ZNF524, NUBPL, IPO5, FAM50A, MEIS1, RAP1GDS1, SFPQ, CTSS,
SSRP1, PDGFC, RBBP7, YLPM1, CCT6A, PER3, MACF1, WWC1, SMG1, FLVCR1, GRIA1, EIF2AK3, ARHGAP21, B3GALNT2, ARFGEF2, SUDS3, SH3BGRL3, SYK, RTN2, PITX2, CAMKK1, SIX1, H2BC26, KLK13, DERL2,
RDH16, PDHA2, VPS36, AKR7A2, RBM24, CELF4, RPS24, MT-CO2, EPS15L1, JAK1, FLOT1, BDH2, MT1H, VPS13A, BCKDK, VPS54, KRT6A, SLC39A4, RAI14, SEMG1, H2AZ2, MGRN1, GLYATL3, RAPGEF1, TAF10,
ZNF442, ZFAND2B, MYRIP, ZNF527, RCAN1, SNRNP35, NUDT1, PRPF38A, PIMREG, NLRC4, NEDD8, TACR3, GTPBP4, CTBS, UBASH3B, IMPDH1, COPZ2, ALS2, ZMYM5, TUFM, CTNS, SMG5, TREX1, TIGD2, WIPI2,
HOXC13, KMT2E, AGAP2, CCDC47, HOXA1, BLTP1, GOLGA8R, ZNF479, HLF, RITA1, OGFOD1, POMC, ROPN1, SIRT3, NCOR2, NAA25, VGF, HECTD2, MSL3, RMI1, RANGRF, HNF4A, ZNF195, VCPIP1, ARHGAP30,
AURKB, DPP9, SF1, APOBEC3H, GPX7, UBB, ZNF829, ARRB2, TP53, MGST2, COPRS, STRN3, EGLN3, ACOX2, SEPTIN4, AKAP17A, CHIC1, NEUROD2, MYT1, HMX2, STX16, CRYAB, RBBP9, TLE5, HEBP1,
CPSF7, CHUK, CRIPTO, CFAP298, SSR1, SMARCA5, FLT4, ATG13, HSD17B3, FES, ACOT8, TSPY8, MTAP, EBF1, PEX26, H1-8, GOLGA6D, ZNF397, BCLAF3, PRDX5, REEP1, RARS1, DNASE1, SPIN1, HSD17B4,
TRAPPC9, TUBB4A, KDELR2, VPS4A, CAMK2N2, PAX1, GRB2, CREB3L1, EID2B, TCF4, DDX17, PSD4, GSK3B, NPPC, RPS27L, CRCP, ZNF317, BLZF1, UXT, WDR5, RNASEH2A, SMU1, FGF12, GATA1, CAMTA1,
KYAT3, FBXO5, CRISP1, CCAR2, SLC25A24, MINK1, ZBTB18, FTH1, ARRDC4, ADRB1, SLC35A2, ZFPM2, TEKT1, RXYLT1, MAD1L1, LSG1, LRRC59, HMX3, ZNF17, NFAT5, GOLGA6C, XPO5, FGFRL1, GGA3, ARID3B,
SYT5, COPE, GAPDH, DDX27, FHIT, NDUFAF7, PHF3, RNF7, VMA22, CTNND2, VEZF1, SMARCD3, HMGN1, ZBTB46, CKB, HSDL2, VPS51, TAS2R16, RAP2A, TBX10, ECE1, MESD, ZBTB7A, LHX1, IDH1,
RFC1, RAD54L, PCBD2, HOXC12, RRP9, ZNF18, VPS53, MRPL22, SRSF7, APOC3, ZSCAN5B, H2BC15, EVX1, ADRA1A, SUV39H1, SCML1, VCP, BCL2, PABPC1, SAMM50, DPCD, ZNF449, CDCA8, RUFY2, XRCC4,
PCMT1, GCAT, HORMAD1, RNF8, MRPS34, RBFOX3, KMT2C, E2F7, PLRG1, NFIL3, ZNF780A, ZRANB1, POU5F2, CALB2, ATF7IP2, SSB, PAXIP1, ZDHHC21, ABCD2, ZNF761, CHST10, ALYREF, MTERF4, GOLGA6A, ABCA9,
USP32, ZNF235, CHD8, NFKBID, MAFB, IFT74, PAK4, CYBA, POU4F2, RNF111, FBXL14, TSPYL4, PHC2, ZNF587, L3MBTL2, KLLN, TARBP2, NAGA, ARHGAP35, TACC1, MSX1, ACOT13, CAVIN1, NOS3, MOB4,
CYP39A1, ZNF775, CTNNBIP1, GATC, MVP, VEGFA, BCAT1, MCM8, SFXN3, NEK6, AMN, CRBN, AP4B1, RHOT1, DNAJC10, GCM2, GALNT1, PHB1, RAB3C, JRKL, UBXN4, BANF2, NGRN, TLE4, CHST4,
NBAS, VDAC1, APCS, ZDHHC1, KLF8, GMEB2, BRINP3, SI, ATPAF1, SNRPD1, DUSP18, SLC25A30, TP53RK, GCM1, ALDH5A1, ZNF570, USP17L22, ZBTB33, MED19, KCNQ1, MOGS, OPRM1, SUMO2, PCYOX1, SVIL,
BAAT, SLC25A14, UBQLN2, SGCE, TBC1D7, INVS, CYB5R5, EMD, PSMD11, DRC4, NUB1, PTBP3, STIP1, BHLHA15, MFF, ASPNAT, NR4A1, TEKT2, B4GALT7, NMD3, TRIM22, BHLHE41, AS3MT, RBMS1, NKX3-2,
SAYSD1, TCEAL4, ZSCAN32, CA5A, CDKN2A, ATP1A3, FOXI3, SLA2, GTF2E2, SOD3, GLI1, WWP1, SOAT2, SIRT7, MMP14, GSC, DMTF1, AHCYL1, ETHE1, HOXA10, ADRA1B, RXRA, CLVS2, BDH1, TMEM119,
ZNF638, HDGFL1, UGT1A1, UBE2NL, ZNF726, RPS15, C6orf136, EN1, GATB, FAR1, ATAD1, MNX1, TFEB, TXNDC9, NKX1-2, SLC35A1, EDRF1, DUX3, ZMAT2, ANKRD13B, DUSP10, LRPAP1, CS, BIN1, ARF5,
SOX17, NAA20, ATP8A1, EHF, OSGEPL1, PPP2R1A, TMEM143, DSE, ZKSCAN7, RAB30, ADORA1, WDR55, USF1, ARL6IP4, BIRC5, TRIM23, KRT73, SOHLH1, SNX27, EHD2, POLR2D, ZNF785, MSRB1, USE1, DDX1,
METTL14, CTSV, SELENOS, CCR5, MTPAP, LRP5, ZNF124, SRPRA, CALCOCO1, ATP13A2, KHK, RSPH1, CXCR2, MMEL1, CYP2R1, RPL18, RNF10, PER2, GIMAP8, ACP3, DCAF1, DNASE1L3, YBX3, EBNA1BP2, CHCHD6,
DIAPH2, HNRNPK, ARL2BP, RIOX2, PCGF1, IGFBP3, METTL16, ZNF81, PTGR3, GRHL2, PKP3, CNPY2, TCEAL8, SH3D19, PNPLA8, ANKRD13C, PTRH1, ACADM, PFN3, PPP1CB, PLOD3, BIRC3, LYRM1, ACADL, TPRKB,
FLI1, AKT3, SF3B1, DONSON, NSL1, FMN1, OVOL2, ZNF230, CNR1, NEK2, BCLAF1, SLC35B1, GET1, EGR2, TSPYL1, NR4A3, ID3, WARS1, SERPINA3, SAXO6, CABLES1, ZNF441, PELI1, NAT10, SCFD1,
TNPO1, THOC5, CGRRF1, HSPB6, POLE, STXBP3, TKTL1, COIL, NR3C1, UBE2E3, R3HDM2, GCFC2, PPARG, PSMA3, SATB1, TWIST2, KAT6A, MAVS, FABP7, BCL6B, ZNF566, SERAC1, CFI, CYTIP, IKZF5,
RBM8A, RAD50, GPLD1, TUBA1A, CASP2, ACTL7A, TOR1AIP2, ZNF564, SEC61B, PPP4C, SPAG7, AMOTL2, ARHGEF2, FASLG, COX5B, GOLGA8J, UBA5, ERRFI1, ZNF620, PLK1, SSX5, PUM3, CRIPT, ELOA3BP, SLC30A5,
MRTFA, NR2F2, ZKSCAN2, NLRP12, PTCH1, HNRNPU, MTSS1, NRIP2, SYTL3, SLA, SLC2A14, ZNF596, APAF1, KIDINS220, GALT, TBC1D20, ATOSB, RND2, FOXO1, DTL, GORASP1, NONO, LHX4, SOX12, S100A4,
MYDGF, TMBIM6, DMRTB1, FRA10AC1, BTN3A3, ACHE, DNASE2B, SLC25A36, ERN1, ESRP2, PHF11, TAF7, LANCL1, ZNF345, CNOT10, UQCC1, FAM209B, IDI2, SLC8A3, ST8SIA2, NFKBIL1, OPA1, SAP25, HECTD3, PMVK,
SCCPDH, REP15, CYP2J2, CCIN, SAMD11, SOX9, PEX11A, CDK11A, ARMS2, PDXK, FGD5, RAB3A, RHOC, FNDC4, KRT10, GOLM1, ACR, CHD9, ZNF154, MXI1, ZNF716, BAG4, MGST3, MLANA, TRAPPC2L,
SLC24A5, ANPEP, RAB12, SAV1, DSN1, CAMP, ZNF490, PERP, ZNF791, DPH1, RASSF2, IQSEC1, PHYH, ZBP1, IKZF4, GTF2IRD2B, ZNF445, NMNAT3, HSP90B1, HESX1, PRPF19, DGCR6L, TECR, PYCARD, DNMT1,
OVCA2, MEFV, RNF128, SLC40A1, PLEKHA3, ATP5MC1, YIPF6, EIF5A, PASD1, DET1, USP17L10, RAB41, NTN3, LRP1, GADD45B, FOS, RECQL4, RAB39A, SNW1, CD74, RPS6KA5, TRIM63, ATMIN, CLTCL1, ALDH7A1,
POU2F2, CTSA, PDIA2, IRAG1, USP7, ZNF799, SAFB, ZKSCAN5, RABL6, CD320, MTREX, DBF4B, HOMER2, IRAK4, NKX6-3, EIF6, FASTKD3, ZNF208, UBE2W, MID1IP1, ACOX1, HOXB8, FOSB, DENND6B, GLYATL2,
PAX3, MRPL58, VDR, HM13, KDM8, MXD4, GATAD2A, RNF139, CYP2C18, CNKSR2, ZSCAN2, CD2BP2, AGTRAP, POLE3, OXCT1, EEFSEC, SAE1, TOP1, SHOX2, ENO1, ENTR1, CBX4, PPP1R16B, POU2AF1, SETMAR,
RRAS2, TADA2A, SNURF, RGS4, FKRP, POLR2L, TRAF6, ISCA2, RAG2, MESP1, METAP1D, PEX12, DPM3, ELAC1, OXNAD1, HJURP, CDIP1, MYCT1, ACACB, ATL2, RAB8A, LPP, ZNF146, TCEAL5, PYDC2,
PSMG2, ETS2, TAFAZZIN, SMARCAL1, ZNF568, DPYSL2, TLE2, ZNF689, UQCRH, H1-0, NCAPG, TMPO, CPEB1, SPX, DTX3L, B3GALT5, VAMP1, WRNIP1, TET1, CERS3, CELF5, HUNK, GOLGA2, ZNF43, MTIF2,
DCANP1, TCOF1, ZNF200, KRT7, PRKCZ, HMBOX1, NANOS2, MLC1, UFSP2, UBL5, ACD, RPP40, VPS52, SYBU, CBFA2T2, ARPC2, TMEM127, CREBL2, CDK11B, AIMP2, FXYD2, RTN4, SUGCT, NLRP5, RAD51AP1,
MAF, EIF3E, ZNF285, COX11, FSD1, ZNF687, OAT, ZNF576, TCF15, ERGIC1, RGL4, TIPARP, ACTRT3, LIPF, EMX2, MSX2, ATP11B, TF, TSPYL5, AP3M2, SMOX, SYTL2, AKAP10, TOPORS, ZNF543,
GOLGA8O, GRIK5, ECSIT, PISD, DARS2, ACRV1, ZNF407, SORBS2, ATF1, DNPH1, NACC2, ERG28, PNO1, AGMO, DEPP1, SFSWAP, ZMIZ1, PLEKHG5, MBTD1
